MELAS syndrome
Homo sapiens, DISEASES (Jensen lab), knowledge channel; confidence from 1 to 5

A mitochondrial encephalomyopathy that is characterized by mitochondrial myopathy, encephalopathy, lactic acidosis, and stroke-like episodes, has symptom myalgia, motor weakness, headaches, seizures, and stroke-like episodes with acute hemiparesis and severe headaches, and develops_from mutation in mitochondrial genes including MT-TL1, which encodes tRNA proteins.

Identifier: DOID:3687
Synonyms: JUVENILE MYOPATHY, ENCEPHALOPATHY, LACTIC ACIDOSIS AND STROKE; MELAS; mitochondrial encephalomyopathy, lactic acidosis, and stroke-like episodes; Mitochondrial Myopathy, Encephalopathy, Lactic Acidosis, And Stroke-Like Episodes; mitochondrial myopathy-encephalopathy-lactic acidosis-stroke; mitochondrial myopathy, lactic acidosis, stroke-like episode
Parent terms: is a brain small vessel disease; is a syndrome; is a mitochondrial encephalomyopathy; is a Metabolic Brain Diseases, Inborn

Genes annotated directly (7):
- MT-ND5 (mitochondrially encoded NADH dehydrogenase 5): confidence 5, MedlinePlus | confidence 4, UniProtKB-KW
- MT-TH (mitochondrially encoded tRNA histidine): confidence 5, MedlinePlus
- MT-ND1 (mitochondrially encoded NADH dehydrogenase 1): confidence 5, MedlinePlus | confidence 4, UniProtKB-KW
- MT-ND6 (mitochondrially encoded NADH dehydrogenase 6): confidence 4, UniProtKB-KW
- MT-TV (mitochondrially encoded tRNA valine): confidence 5, MedlinePlus
- MT-TL1 (mitochondrially encoded tRNA leucine 1 (UUA/G)): confidence 5, MedlinePlus
- MT-ND4 (mitochondrially encoded NADH dehydrogenase 4): confidence 4, UniProtKB-KW
